abdominal 7 v'es2 neuron
Drosophila melanogaster, FlyBase phenotype annotations (phenotypic class, or the anatomical structure affected)

Any v'es2 neuron (FBbt:00002050) that has its soma located in some larval abdominal segment 7 (FBbt:00001754).

Identifier: FBbt:00002515
Parent terms: is a larval abdominal 7 neuron; is a v'es2 neuron

Genes whose perturbation gives this phenotype (1):
- Poxn (Pox neuro): Poxn<70> PMID:11277402
